neuron fate specification
Mus musculus, Gene Ontology annotations

The process in which a cell becomes capable of differentiating autonomously into a neuron in an environment that is neutral with respect to the developmental pathway. Upon specification, the cell fate can be reversed.

Identifier: GO:0048665
Parent terms: is a cell fate specification; part of neuron fate commitment
Child terms with annotated genes: spinal cord motor neuron cell fate specification (10); ventral spinal cord interneuron specification (5); auditory receptor cell fate specification (1)
Aspect: biological process
Evidence codes: IBA biological aspect of ancestor; IDA direct assay; IEA electronic annotation; IGI genetic interaction; IMP mutant phenotype; ISO sequence orthology; ISS sequence or structural similarity

Genes annotated directly (24):
- Ntrk3 (neurotrophic tyrosine kinase, receptor, type 3): involved in, ISO; IEA
- Dmrta2 (doublesex and mab-3 related transcription factor like family A2): acts upstream of or within, IMP (results in specification of embryonic stem cell) PMID:21576465
- Fev (FEV transcription factor, ETS family member): acts upstream of or within, IMP PMID:20818386
- Eya1 (EYA transcriptional coactivator and phosphatase 1): acts upstream of or within, IGI with Six1 PMID:22513373
- Shh (sonic hedgehog signaling molecule): acts upstream of or within, ISS (occurs in lateral motor column neuron) PMID:31305241
- Nfia (nuclear factor I/A): acts upstream of or within, IMP PMID:31128945
- Ehmt2 (euchromatic histone lysine N-methyltransferase 2): acts upstream of or within, IMP PMID:24584053
- Smad4 (SMAD family member 4): involved in, IEA; ISO
- Isl1 (ISL1 transcription factor, LIM/homeodomain): involved in, IMP PMID:18849985; IEA; IBA
- Dll1 (delta like canonical Notch ligand 1): involved in, IDA PMID:18997111
- Nfix (nuclear factor I/X): acts upstream of or within, IMP PMID:31128945
- Six1 (sine oculis-related homeobox 1): acts upstream of or within, IGI with Eya1 PMID:22513373
- Myt1l (myelin transcription factor 1-like): involved in, IDA PMID:24243019; IDA PMID:28379941
- Nkx2-2 (NK2 homeobox 2): acts upstream of or within, IGI with Otx2 (occurs in midbrain; results in specification of serotonergic neuron) PMID:16339193; IMP (occurs in midbrain) PMID:19592574
- Foxa2 (forkhead box A2): acts upstream of or within, IGI with Foxa1 (occurs in midbrain; results in specification of dopaminergic neuron) PMID:17596284; IMP (occurs in future hindbrain; results in specification of serotonergic neuron) PMID:17922007
- Isl2 (insulin related protein 2 (islet 2)): involved in, IEA; IBA
- Prdm12 (PR domain containing 12): involved in, IMP PMID:30917305
- Pou4f1 (POU domain, class 4, transcription factor 1): involved in, IMP PMID:19877281; IMP PMID:20096094
- Nfib (nuclear factor I/B): acts upstream of or within, IMP PMID:31128945
- Ascl1 (achaete-scute family bHLH transcription factor 1): acts upstream of or within, IMP PMID:16469766 | involved in, IDA PMID:24243019
- Pou3f2 (POU domain, class 3, transcription factor 2): involved in, IDA PMID:24243019
- Tlx3 (T cell leukemia, homeobox 3): acts upstream of or within, IGI with Lbx1 (occurs in spinal cord lateral wall; results in specification of glutamatergic neuron) PMID:16234809; IGI with Lbx1 (occurs in spinal cord roof plate; results in specification of glutamatergic neuron) PMID:16234809
- Foxa1 (forkhead box A1): acts upstream of or within, IGI with Foxa2 (occurs in midbrain; results in specification of dopaminergic neuron) PMID:17596284
- Gsx2 (GS homeobox 2): acts upstream of or within, IMP (occurs in neural tube lateral wall; results in specification of interneuron) PMID:15930101

Further genes annotated to more specific terms (12):
Atoh1, Dbx1, Dmrt3, Gli2, Hoxc10, Hoxd10, Lhx3, Lmo4, Mnx1, Olig3, Sertm2, Sox1
